Organism: Homo sapiens
Source: Probes & Drugs

Targets (13):
- CHRM5 (cholinergic receptor muscarinic 5): biochemical pActivity 6.82
- CHRNA7 (cholinergic receptor nicotinic alpha 7 subunit): biochemical pActivity 4.36
- CHRNA5 (cholinergic receptor nicotinic alpha 5 subunit): biochemical pActivity 6.01
- CHRM2 (cholinergic receptor muscarinic 2): biochemical pActivity 6.82
- CHRNA4 (cholinergic receptor nicotinic alpha 4 subunit): biochemical pActivity 8.6
- CHRM1 (cholinergic receptor muscarinic 1): biochemical pActivity 6.82
- CHRM3 (cholinergic receptor muscarinic 3): biochemical pActivity 6.82
- LMNA (lamin A/C): biochemical pActivity 5.25
- APEX1 (apurinic/apyrimidinic endodeoxyribonuclease 1): biochemical pActivity 4.4
- CHRM4 (cholinergic receptor muscarinic 4): biochemical pActivity 6.82
- NFKB1 (nuclear factor kappa B subunit 1): biochemical pActivity 5.05
- PTPN11 (protein tyrosine phosphatase non-receptor type 11): biochemical pActivity 5.3
- CHRNB2 (cholinergic receptor nicotinic beta 2 subunit): biochemical pActivity 7.64

Compound: MCC
